Pathway: Paromomycin Action Pathway
Species: Homo sapiens
Database: PathWhiz, Enrichment Map gene sets
Identifier: PW000691

Genes (1):
rplS
